Organism: Homo sapiens
Source: Harmonizome dataset NURSA Protein Complexes
Set type: protein complex
Association: protein-protein complex associations by identification of protein in complex recovered using IP-MS
Measurement: protein complex by immuno-precipitation followed by mass spectrometry

Genes (101):
STK25, PPP2R1A, EIF4A2, PCBP2, STRIP2, APOE, NUFIP1, PDLIM1, TUBA3E, TSC1, DIAPH3, CCT4, TUBB4B, SLMAP, HSPA1B, CCT5, FANCB, FANCA, PPP2R1B, IQGAP1, LOC643355, STRN4, TUBB2A, HSPA6, TSC2,
ACTG2, TUBB3, MARS1, G3BP1, FGFR1OP2, FAAP100, STK4, TMF1, COASY, EIF4A3, LMNA, HSP90AB1, FANCL, HSPA1L, TUBA1C, SMC4, TUBB, DYRK1A, MFF, HSP90AA1, PGK1, EIF4A1, MOB4, HDAC1, STRN,
STRN3, SCAF1, PTBP1, QKI, IQUB, NUCLEOLIN, MAST1, FHL3, STK3, FASN, CHCHD1, TPR, FANCG, PDCD10, GTPBP2, ANXA2, ZSWIM8, DOCK9, PPP2CB, MAP4K2, FANCF, HSPB1, PCBP1, FANCE, ACTG1,
UBA52, HSPD1, EEF1A1, PUF60, KPNB1, STRIP1, TBC1D7, HNRNPU, GFPT2, HSPA5, PFKP, FANCC, ZNF662, CTTNBP2NL, FLNA, HSPA2, GAPDH, STK24, TRIM28, TUBB6, MYH11, PARP1, MBD3, EEF1A2, RGPD8,
HSPA8

Gene set: BL2670 (FANCB)
